inflammatory bowel disease
Xenopus tropicalis, Alliance of Genome Resources disease annotations

An intestinal disease characterized by inflammation located in all parts of digestive tract.

Identifier: DOID:0050589
Synonyms: inflammatory bowel diseases
Parent terms: is a gastroenteritis; is a intestinal disease
Child terms with annotated genes: colitis (181); inflammatory bowel disease 10 (2); inflammatory bowel disease 12 (1); inflammatory bowel disease 14 (1); inflammatory bowel disease 16 (1); inflammatory bowel disease 28 (1); inflammatory bowel disease 25 (1); inflammatory bowel disease 30 (3); Crohn's disease (120); Neonatal Inflammatory Skin and Bowel Disease (2)
Evidence codes: IEA electronic annotation

Associated genes (67):
- pdzd2 (PDZ domain containing 2): implicated via orthology, IEA based on bbg (Dme)
- agt (angiotensinogen): implicated via orthology, IEA based on AGT (Hsa)
- epb41 (erythrocyte membrane protein band 4.1): implicated via orthology, IEA based on cora (Dme)
- tf (transferrin): marker via orthology, IEA based on LTF (Hsa)
- XB5802829 (amphinase-4-like): marker via orthology, IEA based on ANG (Hsa)
- cd40lg (CD40 ligand (TNF superfamily, member 5, hyper-IgM syndrome)): implicated via orthology, IEA based on Cd40lg (Mmu)
- stat3 (signal transducer and activator of transcription 3 gene 1): implicated via orthology, IEA based on Stat3 (Mmu)
- tnf (tumor necrosis factor): implicated via orthology, IEA based on Tnf (Mmu)
- crp.1 (C-reactive protein, pentraxin-related, gene 1): implicated via orthology, IEA based on CRP (Hsa)
- st6galnac1 (ST6 (alpha-N-acetyl-neuraminyl-2,3-beta-galactosyl-1,3)-N-acetylgalactosaminide alpha-2,6-sialyltransferase 1): implicated via orthology, IEA based on St6galnac1 (Mmu)
- LOC100497756 (mucin-2): implicated via orthology, IEA based on Muc2 (Mmu)
- stat3.2 (signal transducer and activator of transcription 3, gene 2): implicated via orthology, IEA based on Stat3 (Mmu)
- adipoq (adiponectin, C1Q and collagen domain containing): marker via orthology, IEA based on ADIPOQ (Hsa)
- apcs.2 (amyloid P component, serum, gene 2): implicated via orthology, IEA based on CRP (Hsa)
- hpgd (15-hydroxyprostaglandin dehydrogenase): marker via orthology, IEA based on HPGD (Hsa)
- alpi (alkaline phosphatase, intestinal, gene 1): implicated via orthology, IEA based on ALPI (Hsa)
- rab11a (RAB11A, member RAS oncogene family): implicated via orthology, IEA based on Rab11 (Dme)
- il16 (interleukin 16): implicated via orthology, IEA based on bbg (Dme)
- LOC100494747 (mucin-2): implicated via orthology, IEA based on Muc2 (Mmu)
- crp.2 (C-reactive protein, pentraxin-related, gene 2): implicated via orthology, IEA based on CRP (Hsa)
- runx3 (RUNX family transcription factor 3): implicated via orthology, IEA based on Runx3 (Mmu)
- rab11b (RAB11B, member RAS oncogene family gene 1): implicated via orthology, IEA based on Rab11 (Dme)
- pik3c3 (phosphatidylinositol 3-kinase catalytic subunit type 3): implicated via orthology, IEA based on pik3c3 (Dre)
- pdgfb (platelet derived growth factor subunit B): marker via orthology, IEA based on PDGFB (Hsa)
- LOC100494743 (intercellular adhesion molecule 5): implicated via orthology, IEA based on ICAM1 (Hsa)
- mst1 (macrophage stimulating 1): implicated via orthology, IEA based on mst1 (Dre)
- LOC100498375 (mucin-2): implicated via orthology, IEA based on Muc2 (Mmu)
- muc2 (mucin 2, oligomeric mucus/gel-forming): implicated via orthology, IEA based on Muc2 (Mmu)
- apcs.3 (amyloid P component, serum gene 1): implicated via orthology, IEA based on CRP (Hsa)
- LOC100485356 (mucin-2): implicated via orthology, IEA based on Muc2 (Mmu)
- LOC100492329 (mucin-2): implicated via orthology, IEA based on Muc2 (Mmu)
- xbp1 (X-box binding protein 1): implicated via orthology, IEA based on Xbp1 (Mmu)
- LOC100485405 (mucin-2): implicated via orthology, IEA based on Muc2 (Mmu)
- ano6 (anoctamin 6): implicated via orthology, IEA based on ANO6 (Hsa)
- fgf23.2 (fibroblast growth factor 23, gene 2): marker via orthology, IEA based on FGF23 (Hsa)
- ankzf1 (ankyrin repeat and zinc finger peptidyl tRNA hydrolase 1): implicated via orthology, IEA based on VMS1 (Sce)
- gstt1 (glutathione S-transferase theta 1): implicated via orthology, IEA based on GSTT1 (Hsa)
- LOC100498223 (mucin-2): implicated via orthology, IEA based on Muc2 (Mmu)
- slc11a1 (solute carrier family 11 member 1): implicated via orthology, IEA based on SLC11A1 (Hsa)
- epb41l3 (erythrocyte membrane protein band 4.1-like 3): implicated via orthology, IEA based on cora (Dme)
- vegfb (vascular endothelial growth factor B): marker via orthology, IEA based on VEGFA (Hsa)
- il21r (interleukin 21 receptor): marker via orthology, IEA based on IL21R (Hsa)
- epb41l1 (erythrocyte membrane protein band 4.1-like 1): implicated via orthology, IEA based on cora (Dme)
- vegfa (vascular endothelial growth factor A): marker via orthology, IEA based on VEGFA (Hsa)
- LOC100494903 (intercellular adhesion molecule 5): implicated via orthology, IEA based on ICAM1 (Hsa)
- epb41l2 (erythrocyte membrane protein band 4.1-like 2): implicated via orthology, IEA based on cora (Dme)
- npsr1 (neuropeptide S receptor 1): implicated via orthology, IEA based on NPSR1 (Hsa)
- fgf23 (fibroblast growth factor 23, gene 1): marker via orthology, IEA based on FGF23 (Hsa)
- nos2 (nitric oxide synthase 2): marker via orthology, IEA based on Nos2 (Rno)
- themis (thymocyte selection associated): implicated via orthology, IEA based on Themis (Rno)
- gstm1 (glutathione S-transferase mu 1): implicated via orthology, IEA based on GSTM1 (Hsa)
- b2m (beta-2-microglobulin): implicated via orthology, IEA based on B2M (Hsa)
- il10 (interleukin 10): implicated via orthology, IEA based on IL10 (Hsa), Il10 (Mmu)
- igf2 (insulin like growth factor 2): marker via orthology, IEA based on IGF2 (Hsa); IEA based on Igf2 (Rno)
- map3k7 (mitogen-activated protein kinase kinase kinase 7): implicated via orthology, IEA based on Map3k7 (Mmu)
- hspa5 (heat shock protein family A (Hsp70) member 5): marker via orthology, IEA based on HSPA5 (Hsa)
- LOC100496615 (sialic acid-binding lectin): marker via orthology, IEA based on ANG (Hsa)
- tgfb1 (transforming growth factor beta 1): implicated via orthology, IEA based on TGFB1 (Hsa)
- tpmt (thiopurine S-methyltransferase): marker via orthology, IEA based on TPMT (Hsa)
- LOC100490280 (mucin-2): implicated via orthology, IEA based on Muc2 (Mmu)
- rab11b.2 (RAB11B, member RAS oncogene family, gene 2): implicated via orthology, IEA based on Rab11 (Dme)
- esr2 (estrogen receptor 2): implicated via orthology, IEA based on Esr2 (Rno)
- LOC100494113 (mucin-2): implicated via orthology, IEA based on Muc2 (Mmu)
- LOC100485197 (mucin-2): implicated via orthology, IEA based on Muc2 (Mmu)
- mthfr (methylenetetrahydrofolate reductase (NAD(P)H)): implicated via orthology, IEA based on MTHFR (Hsa)
- nfil3 (nuclear factor, interleukin 3 regulated): implicated via orthology, IEA based on Nfil3 (Mmu)
- klkb1 (kallikrein B1): implicated via orthology, IEA based on Klkb1 (Rno)

Further genes annotated to more specific terms (231):
LOC100490728, LOC100496876, mr1l, akt1, fgf10, arg1, chrna7, LOC100485074, LOC101731445, LOC101731336, ugt1a1, sell, ccl20, tlr3, f13a1, LOC100485233, il6, adam17, cyp3a4, MGC89056, rhoa.2, LOC116406858, mmp9.2, kdr, fgf7,
gnai2, mhc1-uba7.2, ppargc1a, LOC100487812, retn.3, fcrlb, rela, aqp7, acsm3, igf1r, tlr2, rnd3, ptpn22, mpo, jak2, pdgfra, LOC100487846, foxp3, LOC101733331, mhc1-uba13.4, anxa1, LOC105946938, LOC100487218, cxcl8a, tff3.2,
vip, LOC108644500, mhc1-uba7.5, faslg, epx, il10ra, btn2a1, fut1, fcrla, cckbr, LOC105945166, LOC116406860, il1b, mbl2, arrb1, slc6a14.2, tnfsf15, selp, npy, ptgs2, ocln, LOC101731406, apoa4, LOC101733573, ccl20.2,
hnmt, LOC100485927, serpine1, btnl8, pdgfrb, LOC100495215, csf3, cxcl2, pikfyve, cat.2, scnn1b, atg16l1, gc, cxcr4, gpx1, mhc1-uda, lrrk2, LOC100494132, cldn1, mif, kcnma1, htra1, socs3, cxcl8b.2, tac1,
LOC101733514, LOC116412419, msh2, mhc1-uba12, nfkbia, serpina1, nfe2l2, LOC100495695, LOC101731430, LOC100497039, slc22a5, brinp3, mhc1-uba2.2, madcam1, mhc1-uba7.3, ccr2, mhc2-dab, ucn, mmp1, tnfrsf1a, ptgs1, mhc1-uba1.2, bglap, prf1.2, cyp24a1,
mhc1-uba7.6, hspa4, gpx2, cat, htra4, LOC116406461, mhc1-uba14, vcam1, mhc1-uba6, prf1, vipr1, rhob, mhc1-uba16.3, ccl20a, adrb2, fas, trpv1, itga4, bcl2, ca1, LOC116407562, col1a1, pon2, icos, LOC101733623,
LOC101732506, cxcr2, bpi5, duox2, bmp6, LOC100497569, mhc1-uaa, mhc1-uba16, si, slc6a14, chuk, il10rb, fga, anxa1.3, lct.2, LOC100489487, cd40, col18a1, pbrm1, cyp3a4.2, duox1, egfr, fut2, f2, card8,
scnn1a, slc22a4, LOC100493300, hmgb1, hmox1, mmp2, atp5f1a, atp5f1d, ptger4, cdkn1a, XB5960289, fcgr1, efs, LOC100497748, irf5, ifng, tff3, mtrr, rhoc, LOC100497195, LOC100487054, mhc1-uba7.4, ntrk2, mhc1-uba13, hsf1,
mki67, mhc1-uba4, LOC100494525, gata3, mhc1-uba15, atg16l2, hamp, cat.3, apln, tacr1, mhc1-uba13.2, LOC100496798, mhc2-daa, nos3, thbd, mhc1-uca, LOC100493140, ntrk1, LOC100494460, col6a3, ikbkb, mhc1-uba5, bpi, azgp1 (provisional), cyp3a5,
cxcr3.2, mhc1-uba13.3, mhc1-uba16.2, cxcl8a.2, LOC116411693, mapk1
